# Bjornstad syndrome

Organism: Caenorhabditis elegans
Source: Alliance of Genome Resources disease annotations
Evidence codes: IEA electronic annotation

A syndrome that is characterized by early onset of hearing loss and hair loss due to pili torti, has material basis in homozygous or compound heterozygous mutation in the BCS1L gene on chromosome 2q35.

Associated genes (1):
- bcs-1 (Mitochondrial chaperone BCS1): implicated via orthology, IEA based on BCS1 (Sce), BCS1L (Hsa)

Identifier: DOID:0050677
Synonyms: BJS; deafness and pili torti, Bjornstad type; deafness-pili torti-hypogonadism syndrome; pili torti and nerve deafness; pili torti-deafness syndrome; pili torti-sensorineural hearing loss
Parent terms: is a autosomal recessive disease; is a sensorineural hearing loss; is a syndrome; is a hair disease; is a mitochondrial metabolism disease
